Regulator: Ifng (interferon gamma)
Species: Mus musculus
Database: RegNetwork

Targets (3):
Icam1, Ido1, Ido2
